GO term: ammonium transmembrane transport
Species: Saccharomyces cerevisiae S288C
Database: Gene Ontology annotations
Description: The process in which ammonium is transported across a membrane. Ammonium is the cation NH4+.
Identifier: GO:0072488
Synonyms: ammonium membrane transport
Parent terms: is a transmembrane transport; is a nitrogen compound transport
Aspect: biological process
Evidence codes: IBA biological aspect of ancestor; IEA electronic annotation; IGI genetic interaction; IMP mutant phenotype

Genes annotated directly (7):
- AMF1 (Amf1p): involved in, IGI with MEP1 PMID:24707045; IGI with MEP2 PMID:24707045; IGI with MEP3 PMID:24707045
- ATO3 (putative ammonium permease ATO3): involved in, IMP PMID:12429834; IBA
- MEP1 (ammonium permease MEP1): involved in, IMP PMID:9234685; IEA; IBA
- MEP2 (ammonium permease MEP2): involved in, IMP PMID:9234685; IEA; IBA
- ADY2 (Ady2p): involved in, IMP PMID:12429834; IBA
- MEP3 (ammonium permease MEP3): involved in, IMP PMID:9234685; IEA; IBA
- ATO2 (putative ammonium permease ATO2): involved in, IMP PMID:12429834; IBA
